Organism: Mus musculus
Source: miEAA, miRBase Seed family mature

microRNAs (1):
mmu-miR-3098-3p

microRNA set: UCUGCUG
